Set: dynamics
Species: Homo sapiens
Database: Harmonizome dataset GeneRIF Biological Term Annotations
Set type: biological term
Association: gene-biological term associations from literature-supported statements describing functions of genes
Measurement: association by literature curation

Genes (702):
MAPRE1, DNM1L, AVPR1A, MAPK1, ATL1, ICAM1, SNX9, ALB, NUCLEOLIN, C1GALT1, NCK1, SAFB2, PTP4A1, FABP1, CYFIP1, GALK1, DCTN1, FBN1, GBF1, ZFP36L2, ERBB4, ARHGEF6, IL17A, APBB1, FBLIM1,
GHRL, PKD2, BECN1, LIMK1, ESPN, ADAMTS13, DCP1A, ROCK2, MAD1L1, BCKDK, PPP1R18, IQGAP1, PLAU, PPIA, CDK2, SMC6, ARAP2, BMI1, MAPKAPK5, CCR5, BAX, F2, MARK4, CHRNA7, EZR,
SRC, OXTR, DKK3, PLA2G4A, SSRP1, HTR1A, CTSL, CD2AP, MET, GABRA1, AQP5, PSRC1, NPR1, AMBRA1, IGF2R, POU5F1, CRP, EPAS1, VCAM1, MYO10, CNR2, CCR2, CD1C, CSNK2A1, RALB,
RACK1, UCP2, PPIP5K2, TERT, FLNB, TFF1, DISC1, APP, AGO2, APOE, NRAS, TGFBR1, EVI5, AR, AP1AR, SYK, RHOB, SLC6A4, KIF17, KIF18A, RAB10, GAN, CCP110, CDK5RAP2, DOCK4,
PCNA, KRAS, VAV1, RAPGEF3, S1PR1, ESR2, TACC3, CIB1, FXYD3, DAG1, ANXA2, CDKN1C, TTR, POLB, MSH3, ABI2, CDK5R1, KCNN4, AURKB, LGALS1, SLC6A3, NDC80, TNNC1, SMC5, FANCM,
MAP4, APOD, DMTN, TRPC3, DST, PLAUR, CALD1, KNL1, F3, DVL2, ARHGAP8, IFNAR2, TPR, HTR2A, NCF4, ACAP1, DYNLT1, CGA, ANTXR2, LDHA, PRNP, ATR, RASGRF2, G3BP1, MEF2A,
CLASP1, CTNND1, DNMT1, HIF1AN, PAK1, FFAR1, MBNL1, CAPN2, SFTPC, IGF2, LYZ, SH2D1A, PCNT, IL2, PYCARD, KARS1, CCL3L1, THG1L, TARDBP, CALML5, HSPB1, IFNL3, CORO1B, MYH9, VAMP8,
FGA, PML, AVPR2, F10, TMOD3, MDM4, CBL, AKAP10, VWF, TTK, ADRA2B, CELF1, MIF, PTPN1, ARL2, GLIPR2, PRL, GSTA1, TUBA1A, SPATA13, ARL5A, PRKCA, SRPK1, NCOA3, MAP2K2,
CD28, TDG, SNRNP70, MMP13, COTL1, LPP, CAMSAP2, DYNLL1, HRH4, TNK2, RNF6, GRIA1, CDK1, ERBB3, SETD2, MBP, AHCY, PPM1L, CFTR, ATXN3, PKMYT1, FXYD2, SLC25A6, HVCN1, PTK2B,
MIA, MAPRE2, MIR18A, RAB5A, PREX1, KCNA2, BLMH, AURKA, TGFB1, NUSAP1, BCS1L, HCCS, NEK9, CAMSAP1, GORASP1, SEC16B, GIT1, GNAI1, CDK5, APLN, MRTFA, ADORA2A, CRYAB, IL13, MARCHF5,
BNIP2, TRPC5, MMP2, STIM2, CDKN2A, PCSK9, RPA1, FLNC, CSRP3, RAB11FIP1, PTK2, DBNL, PTBP1, IAPP, HNMT, MAPK3, AKT1, ABL1, HDAC6, TSG101, CKS1B, RASGRF1, ACTN1, RHOT1, NFATC2,
CD1D, HLA-A, VCL, CDH1, ANG, RAB1B, MDM2, AQP9, CENPT, ETF1, GJA1, SIRT2, PLAT, TOP1, LRP6, SMAD2, IFNA2, NBR1, MMP14, GLTP, LEP, SPHK1, AQP4, ITGAV, SFTPB,
IFNA21, RELN, STAT1, STIM1, SPAST, KIF2C, PTPN13, ATXN1, SIRT3, TIA1, CA2, PARD6A, BIN1, TIMP1, KIF2B, CHFR, EPB41, ANXA5, EXOC7, MMP9, CA4, FNBP1, HAMP, CBX5, WNT3A,
CNR1, NLRP1, TLR4, SCN5A, PIN1, BAIAP2, VDAC1, CYP4A22, IFT54, CSTA, TBCB, CTSD, IGFBP2, CYP2A6, NAMPT, SH3GLB1, TLK1, ABL2, ARMCX3, CXCR1, LMNA, CLIP1, AIM2, CDH5, GRIA2,
TERF2IP, SYNE1, NEWENTRY, ATF4, ARHGAP31, TYROBP, SLC14A1, NACC1, CIDEB, INS, BACE1, LHCGR, PGR, DSP, NR5A2, DPP4, GSN, FOXP3, NPR2, KCNH2, RASSF1, UBE2I, OCRL, MORC2, CYGB,
NCK2, STXBP1, DIAPH3, FERMT1, SLC1A3, HDAC8, TF, CYP2E1, CDKL5, NEDD4L, POLK, ARRB2, UCHL1, SYN1, PPARA, CES1, SH3BP1, STMN2, RPS3, PLEKHG4, NDEL1, REN, FABP5, LY96, UFM1,
IGFBP3, CDKN1A, ITGB3, APOB, MDC1, ITGA2B, EGF, CLCN3, AVP, TMBIM4, INSR, LRRK2, KLRK1, ERG, SRGAP2, LCN2, HLA-DRA, PLK3, PATJ, RAB6A, SRSF2, CYLD, TRIP10, SVIL, SPINK1,
MAPKAPK2, UBE2D3, GP1BA, FRMD7, CAMKK1, STMN1, DIXDC1, HMGB1, TTN, PNP, STAT2, UBE2G2, ILF3, FXYD1, TAGLN, ARID5B, CTNNB1, TIAM1, RAC1, SLC2A1, NDRG1, WASF2, GAK, HIF1A, MLC1,
ARF6, HTR2C, GDAP1, XIAP, TUBB, MARK2, SMAD3, VDAC2, SENP2, MAP2, ITGA1, NPM1, TP53, PRKACA, STAT3, HLA-B, CDC37, IL6R, PGK1, AGRN, KIF1C, DEFB103B, ICOS, PPP2CA, AFDN,
KRT13, IRF9, CPAP, HTT, ALS2, PXN, RECQL5, BCHE, CLASP2, COL3A1, ACBD3, FMR1, TNNI3, RHOC, ILK, RHOJ, P2RX2, PCP4, CST3, H2AX, STK11, REEP1, TRIP6, SERPINB5, IL17F,
DAZAP2, PLK1, MRTFB, IL4, HLA-DRB1, ITGA2, CD36, CKAP5, ARRB1, NR3C1, COMT, B2M, FHOD3, CDH2, GH1, TXN, SECISBP2, MAPK14, AMER1, PRKCQ, ERCC1, IFNA1, PLN, TNF, PALLD,
RANGAP1, GCK, C1GALT1C1, OCLN, EZH2, FAP, HRAS, ALS2CL, APOA4, ABI1, SOD1, PARP1, OMA1, CSTF2, P2RY2, LGALS7, FGF1, ATP7A, SSH1, GOT2, BACH2, TUBG1, BNIP1, MYO5A, PARK7,
MARK1, ATP1B1, MUL1, MYO6, DVL1, CYB5R3, ADRB1, NFATC3, ERBB2, DLGAP5, KIF18B, PIP5K1C, IRS1, EGFR, CDC14B, MYL1, ACTG1, STRN, IL1B, GFAP, TP53BP1, CENPF, HSPA9, FANCD2, IMPDH2,
SRF, MYO1A, ADIPOQ, CTTN, KIF11, IL6, APOC3, VHL, KAT5, SNRPA, ABCB1, NUMA1, CKAP2, MFN1, MFN2, OPA1, LTF, ITGAL, EPS8, FERMT3, PTGS2, XPA, TAOK1, MAP3K20, SERPINA1,
WASL, FOS, TNS2, UNG, CRYAA, MIR7-1, EIF4E, HSF1, ACTB, DSG3, KDR, MSH2, FLNA, CPB1, KMT2A, BRCA1, SBDS, PDX1, RAF1, CALM1, TNFRSF1A, ACTA1, MIR22, TDO2, ITGB1,
ATP2A2, DIABLO, ATP1A2, RHOA, AKAP9, SEMA6A, CDC42, PAK4, IKBKG, ITPRIP, RAD51, SCP2, DMPK, HSPA5, EPO, ADRB2, WAS, S100A10, ANTXR1, CCNB1, CTSO, LTA4H, GPR17, PFN1, BCR,
PKP3, CYP19A1, AKR1B1, TGFBR2, PTEN, SLAMF1, ACTR2, AMBP, DAPK3, UBE2V2, SNCA, JUN, DLD, FMNL1, YWHAE, PKN3, GIT2, DIAPH1, BEST1, ESR1, MTUS2, PAX3, RASIP1, MAP1LC3A, TUBB3,
DDR2, FCGRT, CHD9, LIMK2, TP73, PMAIP1, VDR, RAB11A, CFL1, MTUS1, LARP6, PTK6, SAFB, CRYGS, CDK6, DLG1, TNFSF10, SFN, ERP27, MAPT, CALB1, HEXIM1, RET, ARF1, RHOT2,
ATXN7, PRKDC
